# nitric oxide mediated signal transduction

Organism: Homo sapiens
Source: miEAA, miRPathDB GO Biological process mature

microRNAs (5):
hsa-miR-1-5p, hsa-miR-133a-5p, hsa-miR-199a-3p, hsa-miR-199a-5p, hsa-miR-21-5p
